GO term: GMP reductase activity
Species: Xenopus tropicalis
Database: Gene Ontology annotations
Description: Catalysis of the reaction: IMP + NADP+ + NH4 = GMP + 2 H+ + NADPH.
Identifier: GO:0003920
Parent terms: is a oxidoreductase activity, acting on other nitrogenous compounds as donors, with NAD or NADP as acceptor
Aspect: molecular function
Evidence codes: IEA electronic annotation

Genes annotated directly (2):
- gmpr2 (guanosine monophosphate reductase 2): enables, IEA
- gmpr (guanosine monophosphate reductase): enables, IEA
